Organism: Mus musculus
Source: ChIP-Atlas target genes
Method: ChIP-seq peaks within 1 kb of the transcription start site, averaged over public experiments; at most 1,000 genes are listed

Genes ranked by mean peak score (1000):
Sspn, Oasl1, Asmt, Ap1g1, Cenpu, Eps15, Dffb, Cep104, Mtg1, Rad54l2, Med23, Dpy19l4, Mrpl39, Cpsf1, Kat6a, Ints10, Taco1, Opa1, Med4, Ube2j2, B4galt7, Nme1, Sfi1, Rbm34, Pex3,
Gtf3c3, Adat2, Ncbp3, Fut10, Dcaf10, Kdm3b, Zfp978, Mtf2, Zfp276, Vps9d1, Gorasp2, Mrpl21, Ighmbp2, Exosc4, Stx16, Uspl1, Uchl5, Ro60, Acp2, Fam149b, Ecd, Dhrs13, Tmem267, Nfat5, Txnl4b,
Ndufaf1, Dhx38, Agk, Mettl9, Tbc1d7, Rab33b, Nsfl1c, Erlin2, Dcp1a, Wdr25, Wars1, Yipf2, Timm29, Bod1l, Trip4, Tmem101, Dus1l, Sh3glb1, Mrpl1, Fra10ac1, Dnttip2, Pxk, Ndufs7, Mrpl12, Chordc1,
Psmb2, Mrps31, Mnat1, Slc39a13, Mrpl44, Ddost, Drg2, Nvl, Ccdc57, Ttc4, Kctd5, Ccdc107, Champ1, Kansl3, Mkrn2, Ctnnb1, Nip7, Cog8, Vamp4, Sec13, Gpatch8, Asah1, Zfp609, Ndufa12, Nup54,
5730455P16Rik, Krr1, Med6, Hjurp, A730008H23Rik, Tmem242, Otud7b, Cdk5rap1, Pcbp2, Fam8a1, Ift46, Rubcn, Fyttd1, Wdr31, Trp53rkb, Wwox, Utp3, Kdm1a, Irak2, Xtbd1, Golga7b, Banp, Nudt15, Tbc1d19, Adnp,
Mob4, Mmaa, Wwp1, Usp30, Rhot1, Psmg3, Haspin, Palld, Polr1has, Polr1h, Trmu, Vps25, Klhdc4, Polr3b, Api5, Mrps18c, Helq, Rgl2, Cenps, Rnf166, Fam227b, Dtwd1, Ctu2, Xrn1, Slc39a3,
Rilp, Zfp113, Vmp1, Snrnp200, Ptrh2, Ddx56, 1810024B03Rik, Nuf2, Sec22b, Vamp1, Snrnp27, Psmd3, Acsf3, Uqcc6, Scg3, Zfp398, Slc9a1, Mterf1b, Galk2, Cops2, Cltc, Chrnb2, Scrt2, Klhl20, Slc48a1,
Pofut1, Plagl2, Pradc1, Polr2j, Mrpl20, Cct7, Atp5mc2, Ap3s2, Chd8, Zfp11, Trub2, Palb2, Mrpl30, Mitd1, Dctn5, Ssbp1, Ndufb3, Hycc2, Zfp13, Ptcd2, Mrps27, Cfap298, Tnpo3, Sf3a3, Rsrc2,
Rps19bp1, Ndufs3, Mrps33, Kntc1, Kbtbd4, Cdc16, Eif4h, Eefsec, Depdc5, Nipsnap2, Homer3, Tmem222, Mtres1, Kras, Ppip5k2, Ncam1, Gin1, Mff, Tomm22, Mtbp, Mrpl13, Cacng2, Smg8, Ube2z, Tma16,
Cdc73, Arhgef12, Acbd6, Itgb1, Tcte3, Rpl7l1, Dynlt2a2, Ermardl1, Dynlt2a3, Etfbkmt, Ccdc88a, Calm3, Brf2, Tjp3, Timm10, Esyt2, Timm44, Ptpn3, Dgat1, Ca3, Suds3, Rpl29, St3gal2, Rrp8, Mterf4,
Ilk, Fmnl3, Cdiptos, Cdipt, Actb, Meaf6, Pemt, Rapgef1, Polq, Cops8, Ccz1, Ccnc, Tars2, Pkp2, Ints14, Fbxw8, Dmap1, Ythdf2, Ndel1, Lrrc59, Isy1, Vps36, Rps27l, Crtc1, Btbd8,
Limk2, Dnajc11, Tut1, Pafah2, Cipc, Ark2n, Zfp709, Tmbim4, Rtel1, Rnf220, Nsa2, Gfm2, Tbcd, Tbc1d10c, Ppp1ca, Plekhm3, Got2, Frg1, Stoml2, Ints15, Sugct, Npas4, Mplkip, Cnot6, Mrpl34,
Cmtr1, Tsnax, Supt7l, Slc4a1ap, Prmt5, Alkbh3, Uqcrc1, Ncbp2, Insr, Heatr5a, Ncbp2as2, Snrpd3, Rps20, Pigq, Gucd1, Atrn, Zfp637, Zbtb40, Trp53rka, Srp19, Diaph1, Dhx33, Chmp6, Wdr36, Por,
Mtmr10, Mrpl3, Gins3, Dus2, Ddx28, Ddx18, Rbck1, Sdhaf3, Rbm25, Pet117, Kat14, Gne, Akirin1, Vdac3, Tsn, Rrp15, Raf1, Dnajc7, Tbrg1, Sh3gl1, Naa35, Abca3, Abca17, Zmpste24, Slbp,
Eif2b3, Kcnb1, Hspe1, Hspd1, Ccdc126, Ppil3, Nif3l1, Crebzf, Actr3, Washc1, Timm50, Tex2, Specc1, Mrpl48, Kcnj4, Ccny, Zfp90, Slc35a3, Ranbp6, Plekhg4, Phkb, Itfg1, Ist1, Hsd3b7, Dennd6b,
Atg16l1, Vmn2r4, Thoc1, Ssrp1, Snx17, Rundc3a, Eif2b4, Shcbp1, Rnf6, Htra2, Gnpda1, Dstyk, Terf2, Rps7, Pus10, Nelfb, Med11, Dhx8, Ankrd40, Pex7, Kdm3a, H1f3, Fchsd2, Timcc, Esco1,
Alad, Virma, Tcea1, Slc33a1, Ndufb7, Itm2b, Gpn3, Fam216a, Abcb10, Zfp433, Sod2, Slc15a4, Ndufc2, Gm32687, Ciao3, Ap5s1, Skic8, Vwa8, Spg11, Pigc, Nop14, Grk4, Bloc1s5, Agtpbp1, 4930558K02Rik,
Znrf1, Tlk2, Pcid2, Notch2, Naf1, Mfsd8, Map2k5, Gars1, Cul4a, Col6a2, Aaas, Samd1, Edc4, Ddb1, Zfp341, Psph, Polr1b, Cog2, Cct6a, Carm1, Usp42, Snrpb2, Parp2, Ints4, Hif1an,
Exosc6, Crbn, Arl14ep, Slc35b1, Ppp2cb, Ints12, Gstcd, Dnajc16, Cwc25, Tab1, Rabggta, Phb2, Pcnp, Emg1, Rps17, Rpia, Rnf214, Pcsk7, Otulin, Gab1, Eftud2, Dnaaf19, Atpaf1, Vps72, Ubiad1,
Spa17, Snrpc, Siae, Rab8a, Pygo2, Endov, Clk3, Bptf, Birc5, Rnf115, Psmb6, Polr3c, Pals2, Mcat, H3c6, Bola3, Pten, Ncoa1, Hpca, Gtpbp10, Emc7, Ccar1, Barhl1, Ybey, Usp12,
Nup133, Mcm3ap, Klhl7, Eef1akmt2, Vps18, Tut7, Rbm28, Gmfb, Atxn1l, Rsl24d1, Rasal2, Mphosph10, Mcee, Kdm5b, Atp6v0d1, Arl15, Zhx3, Upf3a, Stx18, Sft2d1, Secisbp2l, Rbpms, Mfap3l, Kxd1, Itgb3bp,
Exoc2, Efcab7, Tatdn3, Pxn, Nup153, Nsl1, Nek3, Ndufb8, Gfm1, Ep400, Eif4e2, Zdhhc1, Zcchc4, Tcf4, Smarcd1, Sav1, Mtmr9, Cox7a2, Riok2, Pipox, Nob1, Mterf1a, Zfp963, Wdr70, Wdr45b,
Vps28, Scaf8, Rnf7, Rint1, Pds5b, Nup205, Nek4, Naxe, Fbxw7, Fbxl4, C1qbp, Atad2, Arl8b, Agfg1, Wtap, Ift56, Sacm1l, Ppil4, Golga7, Ermard, Ddhd2, Trappc8, Tex30, Scrib, Atp5me,
Anapc5, Tex10, Sec61a1, Pbld2, Hnrnph3, Erlin1, Crybg1, Bag6, Zdhhc6, Vti1a, Sde2, Rps29, Ndufab1, Myrf, Mtrex, Kmt2a, Dtd1, Dpp9, Dhx29, Zfp142, Tinf2, Tdp2, Rpl27, Rbbp5, Siral2,
Bcs1l, Acot13, Yap1, Triap1, Trap1, Spop, Slc36a1, Pyroxd1, Psmg1, Ndufaf4, Mapkapk5, Mapkap1, Gatc, Ddx47, Copb1, Commd2, Matcap2, Rpl9, Phlpp2, Nomo1, Lrrc1, Lias, Tango6, Rbm33, Pdap1,
Nae1, Mief1, Mast1, Hemk1, Dhx16, Desi2, Ca7, Bud31, Brca2, Bfar, Tram1, Tmem183a, Slc22a23, Ppif, E2f6, Zfp868, Zfp62, Zfp560, Zfp408, Xab2, Tsfm, Snx1, Sar1b, Pet100, Nudcd3,
Noc3l, Nek1, Mtif2, Lmbr1l, Lamp1, Gm10406, Elavl4, Anapc7, Aacs, 1110004F10Rik, Ube2n, Trmt5, Slc38a12, Slc38a6, Ptar1, Pcnx4, Nat9, Med27, Marchf8, Leprot, Kmt2d, Dnaja2, Crls1, Chmp7, Ccng2,
Ccdc43, Brd7, Bms1, Ankrd46, Abcd4, Wrap53, Trp53, Trak2, Tomm7, Spring1, Shld2, Rnft2, Otub1, Neto2, Mrpl58, Kctd18, Iqch, H4c18, Glud1, Ddx20, Calm1, Bud13, Aagab, Rad23a, Cbfa2t3,
Atl2, Abhd18, Zer1, Uqcc3, Ubxn1, Tob1, Tmem132a, Rexo4, Rbl1, Ptcd1, Pdss1, Map1lc3b, Lsg1, Frg2f1, Foxj3, Cstf2t, Cpsf4, Zc3h15, Wdsub1, Stau1, Snrpa1, Smim8, Slc44a1, Idh1, Fnta,
Fdxacb1, Ctnna3, Capn7, 2310057M21Rik, Cfap68, Zfp74, Zfat, Ythdc2, Xylb, Vps51, Top3b, Tbck, Steap1, Rbm48, Rbl2, Ptdss1, Prrg2, Pex1, Nosip, Myl12a, Mterf3, Mkrn3, Mettl25, Meioc, Mars2,
H3c7, Gm17266, Fmc1, Fbxl15, Ciao2b, Ccna2, Ccdc59, Aimp1, Adrm1, Ube3d, Stat3, Stat1, Plekha5, Oga, Nudt9, Mrps21, Hps5, H4c3, Gtf2h1, Eif3g, Cacng3, Adprs, Xpnpep3, Tor1aip2, Tor1aip1,
St13, Slc39a6, Rnf216, Rfesd, Pkn1, H3f3a, Elp2, Ddb2, Cdk5rap2, Ermardl2, Zfp959, Xpc, Srsf7, Smim12, Mmgt2, Lsm3, Lrrc75a, Klhl2, Igdcc3, H4c12, Capn15, Ap4e1, Zscan22, Vps37a, Tfg,
Tbc1d14, Srek1ip1, Psma1, Pomp, Ndufa6, Nckap1, Mrnip, Mmadhc, Ilf2, Iah1, Dhodh, Cwc27, Cnot7, Trmt2a, Tmem208, Them4, Sugp2, Sertad3, Sart3, Ror2, Rnf139, Rffl, Ranbp1, Ppp1ccb, Ppp1cc,
Npc2, Myef2, Fbxl9, Kif2c, Iscu, Isca2, Fam98a, Atxn2l, Atr, Armc6, Arih1, Abl2, 1700065D16Rik, Zscan26, Wdr53, Tecpr2, Rpe, Prkab2, Pa2g4, Ncstn, Jrk, Ints2, Fbxo45, Copa, Clptm1l,
Cinp, Vps4a, Vps33a, Stag3, Ssbp2, Smarca5, Ptpn21, Ndrg3, Gpc2, Elac1, Ddx50, D16Ertd472e, Bambi, Atf7ip2, Akr1a1, Sh3rf1, Resf1, Hps3, Cyld, Xxylt1, Uimc1, Ube2f, Ube2d2a, U2surp, Tti2,
Srrm4, Slain2, Scrt1, Polr3a, Pip4p2, Pias1, Phax, Pcyt1a, Klf11, Gadd45gip1, Flywch1, Dctn6, Csrnp2, Apbb2, Ap3b2, Aldh7a1, Adck5, Zdhhc3, Txnl4a, Trdmt1, Tmem68, Tmem134, Tgs1, Whr1, Rpl10a,
Rbm45, Pyurf, Pts, Prkag1, Pgam5, Mrps35, Mrps10, Mdp1, Itgb1bp1, Naa12, Exosc7, Dxo, Dnajc10, Cuedc2, Cpsf3, Cartpt, Birc2, Atp7b, Alg11, Aip, Acyp2, Zfand2b, Tmem167b, Tiprl, Snx5,
Sh2b1, Rpl5, Ptpa, Ppp1r37, Mgme1, Gins2, Nopchap1, Ctu1, Crat, Ccsap, Tmem186, Rcor3, Ppig, Pmm2, Pdrg1, Ndufb5, Mtmr14, Mrpl47, LTO1, Klhdc10, Gtf2b, Gins4, Exoc7, Det1, Commd5,
Atmin, Amdhd2, Zfyve16, Vangl2, Tsen54, Snx27, Rnf187, Prr14l, Prdx1, Pdcd5, Oxr1, Kctd6, Hbs1l, Gnptab, Dot1l, Crot, Clp1, Cc2d1b, Caprin1, Calm2, Bmyc, 1110038F14Rik, Trim41, Tfb2m, Rapgef6,
Pabpc4, Naca, Mei4, Lrrc57, Ift52, Haus2, Cnst, Cnot10, Aars2, Zc3hc1, Uckl1, Tsen15, Trmt10c, Taf6, Snrpe, Slc5a6, Slc35b2, Sgo1, Riok1, Rhobtb3, Rbm8a, Psmf1, Psap, Polr2c, Mbtps1

Factor: Htatsf1 (HIV TAT specific factor 1)
